Set: Bicarbonate transporters
Species: Homo sapiens
Database: Enrichr library BioPlanet 2019
Set type: genes taking part in a curated pathway
Resource: https://tripod.nih.gov/bioplanet/

Genes (9):
- SLC4A2 (solute carrier family 4 member 2)
- SLC4A7 (solute carrier family 4 member 7)
- SLC4A4 (solute carrier family 4 member 4)
- SLC4A9 (solute carrier family 4 member 9)
- SLC4A10 (solute carrier family 4 member 10)
- SLC4A1 (solute carrier family 4 member 1 (Diego blood group))
- SLC4A5 (solute carrier family 4 member 5)
- SLC4A8 (solute carrier family 4 member 8)
- SLC4A3 (solute carrier family 4 member 3)
